Signature: Leukemia_Zangrando09_1001genes
Species: Homo sapiens
Database: GeneSigDB
Description: MML translocation and Phenotype related probes
Tissue: Leukemia
Study organism: Human
Platform: affy_U133Plus2
Source paper: PMID 19549311, SuppTable2-MMLandPhenotype1

Genes (667):
AASS, ABHD12, ABHD14A, ABHD17B, AC011978.1, AC012652.1, AC093673.5, AC104698.1, AC127496.3, ACER3, ACTA2, ACTN1, ADA2, ADAM10, ADAM28, ADNP, AE000661.28, AEBP1, AFF4, AGA, AGO2, AGPS, AGTRAP, AHNAK, AHR,
AIDA, AIF1, AK2, AKIRIN1, AL109749.1, ALCAM, ALDH2, ALDH3B1, ALG13, ALOX5, ANXA5, AP1S2, APLP2, APOBR, ARAP2, ARHGAP5, ARHGDIB, ARHGEF10, ARHGEF3, ARHGEF40, ARL11, ARL9, ARPC4-TTLL3, ARPP21, ASAH1,
ASCC1, ASPH, ASXL2, ATG16L2, ATP1B1, ATP6AP2, ATRX, ATXN1, AUTS2, AZU1, B4GALT5, BANK1, BANP, BBX, BCAS4, BCL11A, BCL2L11, BCL7A, BID, BIN2, BLK, BLNK, BST1, C11orf21, C1orf162,
C1RL, C3AR1, CAB39, CACNA2D4, CALM2, CAMK2D, CAPG, CARHSP1, CARINH, CASP1, CAST, CAT, CBFA2T3, CCN2, CCNA1, CCND2, CCZ1B, CD109, CD19, CD200, CD22, CD24P4, CD300A, CD300LF, CD302,
CD33, CD36, CD38, CD44, CD63, CD72, CD79A, CD79B, CD84, CD93, CD96, CDA, CDC42EP3, CDC50A, CDK14, CEBPA, CEBPB, CEBPD, CEP55, CFD, CFL1, CFP, CLEC12A, CLEC14A, CLEC2D,
CMAHP, CNN2, COPZ1, CORO1C, COTL1, CPD, CPNE8, CPPED1, CREG1, CRIM1, CRLS1, CSF1R, CSF3R, CSNK1E, CSRP1, CSRP2, CST3, CSTA, CTD-2192J16.17, CTDSPL2, CTSA, CTSB, CTSC, CTSH, CTSS,
CUX1, CXXC5, CYB5R4, CYBRD1, CYCS, CYGB, CYSLTR1, CYTL1, CYTOR, DAZAP2, DCTN4, DDOST, DENND10, DENND1B, DHRS3, DIPK1A, DIPK1B, DMXL2, DNAJC1, DNTT, DOCK5, DPEP2, DUSP1, DUSP3, EBF1,
EGFL7, EHD4, ELK3, EMB, EMILIN2, ENO1, ENOSF1, EPG5, ERG, ERLIN1, ERO1B, ESYT2, ETNK1, ETV6, EZR, FAH, FAM53B, FBXO16, FCER1G, FCGR1A, FCGR2C, FES, FGL2, FGR, FHL1,
FKBP5, FLI1, FMNL2, FNDC3B, FRY, FUCA2, FUS, FYB1, FZD8, GAB1, GALNT10, GALNT11, GALNT2, GAPT, GAS7, GATD3, GDE1, GDI2, GLB1, GLIPR1, GLIPR2, GM2A, GNAS, GNPDA1, GNS,
GOLGA8IP, GPD2, GPM6B, GPSM1, GRAMD1B, GRN, GSAP, GSR, GTF2H1, H1-10, H1-2, H1-3, H4C12, HAL, HCK, HGSNAT, HIP1, HIPK1, HIPK3, HLA-DOA, HMCES, HMHB1, HNRNPLL, HNRNPU, HOMER3,
HSP90AB1, HTATIP2, IAH1, ICAM3, ICOSLG, IDH1, IDH3A, IFI16, IFNLR1, IGF2BP3, IGHD, IGHM, IGHV5-78, IL6R, IL7R, IMPA2, INSR, IRF5, ISG20, ITGA4, ITGAL, ITGAM, ITGB1, ITGB2, ITPRIPL2,
JAG1, JAK2, JUP, KCNE3, KCNK12, KCNN4, KDM5B, KIAA0930, KIT, KLF11, KLF7, KLRK1, KMT2A, KMT2E, KYNU, LAMP1, LAMP2, LAMP5, LARP4B, LCN10, LCN8, LCP1, LCP2, LDLRAD4, LEF1,
LENG8, LGALS3, LIG4, LMNA, LONP2, LONRF1, LPAR6, LPCAT2, LRRC34, LTAP1, LUC7L3, LUZP1, LY86, LYN, LYPLAL1, LYZ, M6PR, MACROD2, MAP3K5, MAPK1, MAPKAPK3, MARCHF3, MARCHF7, MARCKS, MAST4,
MAT2A, MBNL1, MCTP1, MCTP2, ME2, MED13L, MEF2A, MEF2C, MEGF6, MEIS1, MFSD1, MGLL, MGST1, MIS18A, MKNK2, MLKL, MLXIP, MORF4L2, MPEG1, MS4A3, MS4A4A, MS4A6A, MS4A7, MSANTD2, MSH6,
MSI2, MSRB1, MSRB3, MXD1, MYB, MYO1F, MYO1G, N4BP2L2, NAAA, NAMPTP1, NBR1, NCKAP1L, NDFIP1, NDUFS1, NEK3, NFATC2, NFIC, NIBAN1, NIBAN3, NINJ2, NIP7, NIPAL2, NKG7, NMD3, NPY,
NR1D2, NR3C1, NREP, NRGN, NUCKS1, NUDT19, NUDT7, NXT2, OAS1, ORAI2, OSTM1, OTULINL, P2RX7, P4HB, PAK2, PALLD, PAN3, PAPSS1, PARP15, PARVG, PAX5, PCBD1, PCNX2, PDE7A, PDGFA,
PGD, PGK1, PGPEP1, PHACTR2, PIK3AP1, PIK3CB, PLAGL1, PLAUR, PLEK, PLTP, PLXNC1, PMAIP1, PNKD, POU2AF1, PPIF, PPM1A, PPM1K, PPP1R16B, PPP3CC, PPTC7, PRAM1, PRCD, PRELID1, PRKAB1, PRKAR1A,
PRKCE, PRKCZ, PRKD2, PRPS2, PRRG4, PRXL2A, PSD3, PSEN1, PSTPIP2, PTCH1, PTGER4, PTPN22, PTPN7, PTPRC, PXDN, PYGL, QSOX1, QTGAL, RAB27A, RAB31, RAB32, RAB3D, RAB40C, RAC2, RAG1,
RAG2, RANBP9, RAP2B, RASEF, RB1, RBKS, RBM6, RC3H2, RCAN1, RCBTB2, RCN2, RCSD1, REEP3, RESF1, REV3L, RFTN1, RFX2, RHOA, RHOBTB3, RHOH, RIN3, RIOK3, RIPOR2, RIT1, RNASE2,
RNASE3, RNASE6, RNF10, RNF130, RNF213, RNF24, RP1-68D18.2, RP11-1280I22.1, RP11-262H14.1, RP11-277L2.2, RP11-546D6.2, RP11-558N14.1, RP11-705C15.2, RP11-764K9.1, RP11-887P2.1, RP3-523C21.1, RPL32P3, RPRD1A, RPS27L, RPS6KC1, RRAS2, RREB1, RSRP1, RUNX1, RXYLT1,
S100A10, S100A11, S100A11P1, S100A4, S100A6, SAMHD1, SAMSN1, SCAMP1, SCD, SCML2, SCPEP1, SDHC, SELL, SELPLG, SEPTIN2, SEPTIN9, SERPINB6, SGK3, SHANK3, SIGLEC10, SIK3, SIRPA, SLA, SLAIN1, SLC16A2,
SLC16A3, SLC22A4, SLC23A1, SLC25A37, SLC25A43, SLC39A11, SLC40A1, SLC44A2, SLC66A3, SLC6A6, SLCO3A1, SMAD1, SMAGP, SMARCA4, SMIM24, SNORD14C, SNORD50B, SNTB1, SNX1, SNX10, SNX25, SOCS2, SOD2, SOX4, SOX7,
SP3, SPG7, SPIN4, SPNS3, SPRY2, SQOR, SRGAP2C, SRGN, SRPRB, SRSF1, SSBP2, SSH1, SSR1, STAG3, STAG3L1, STING1, STK38, STK39, STK4, STRBP, STS, STX11, SUCLG2, SUMF1, SUSD1,
SV2A, SYNE3, SYT1, SYTL1, TAGLN2, TAMALIN, TAPT1, TBC1D16, TBC1D4, TBC1D9, TBL1XR1, TBXAS1, TCF3, TCL1A, TENT5A, TERF2, TET2, TFEC, THOC3, TIMP1, TLR2, TMCO1, TMED2, TMED8, TMEFF2,
TMEM154, TMEM170B, TMEM181, TMEM243, TMEM263, TMPO, TMX1, TNFSF13, TNFSF13B, TOB1, TP53I3, TPK1, TPM2, TPM4, TPP1, TPSAB1, TRIB3, TRIM14, TSPAN13, TTC3, TULP4, TUT7, TXN, TYROBP, UBASH3B,
UBR4, UHRF1, UPP1, USF3, USP42, VCAN, VEGFA, VNN1, VPREB1, VPREB3, VSIG10, VSIR, WARS1, WASF1, WDR41, WHAMMP2, WT1, WTAP, XPNPEP1, XRN2, YBX3, YES1, YTHDC1, Y_RNA, ZC4H2,
ZCCHC7, ZEB1, ZEB2, ZHX2, ZNF256, ZNF274, ZNF329, ZNF37A, ZNF423, ZNF529, ZNF57, ZNF721, ZNF827, ZNF91, ZSCAN18, ZXDA, ZYX
